Disease: Sifrim-Hitz-Weiss syndrome
Species: Drosophila melanogaster
Database: Alliance of Genome Resources disease annotations
Description: An autosomal dominant intellectual developmental disorder that is characterized by developmental delay, speech delay, usually mild-to-moderate intellectual disability, and variable congenital anomalies in other systems and that has material basis in heterozygous mutation in the CHD4 gene on chromosome 12p13.31.
Identifier: DOID:0070529
Synonyms: CHD4 neurodevelopmental disorder; CHD4-related neurodevelopmental disorder; CHD4-related neurodevelopmental syndrome; SIFRIM-HITZ-WEISS MULTIPLE CONGENITAL ANOMALIES-MENTAL RETARDATION SYNDROME; SIHIWES
Parent terms: is a autosomal dominant intellectual developmental disorder; is a syndrome; is a Multiple Abnormalities
Evidence codes: IEA electronic annotation

Associated genes (1):
- Mi-2 (Mi-2): implicated via orthology, IEA based on CHD4 (Hsa)
